Organism: Homo sapiens
Source: Harmonizome dataset DGIdb Drug Targets 2026
Set type: drug
Association: protein-drug associations by data aggregation and curation
Measurement: association by data aggregation

Genes (7):
NLRP3, RXRA, PPARD, HTT, SMAD3, TP53, AR

Gene set: TRICLOCARBAN
A member of the class of ureas that is urea substituted by a 4-chlorophenyl and a 3,4-dichlorophenyl group at positions 1 and 3 respectively. (Chemical Entities of Biological Interest Ontology, CHEBI_48347)
Link: https://dgidb.org/results?searchType=drug&searchTerms=TRICLOCARBAN
